GO term: osmosensory signaling pathway
Species: Mus musculus
Database: Gene Ontology annotations
Description: The series of molecular signals initiated in response to osmotic change.
Identifier: GO:0007231
Synonyms: osmolarity sensing; osmolarity sensing signaling pathway; osmolarity sensing signalling pathway; osmosensory signal transduction; osmosensory signalling pathway; signal transduction during osmotic stress
Parent terms: is a intracellular signal transduction; is a cellular response to osmotic stress
Aspect: biological process
Evidence codes: IBA biological aspect of ancestor; IDA direct assay; IEA electronic annotation; IMP mutant phenotype; ISO sequence orthology; NAS non-traceable author statement

Genes annotated directly (9):
- Atp1a1 (ATPase, Na+/K+ transporting, alpha 1 polypeptide): involved in, IDA (part of sodium ion homeostasis) PMID:17408578
- Casp1 (caspase 1): involved in, NAS PMID:22981536
- Nlrp3 (NLR family, pyrin domain containing 3): involved in, NAS PMID:22981536
- Oxsr1 (oxidative-stress responsive 1): involved in, IEA; ISO
- Pycard (PYD and CARD domain containing): involved in, NAS PMID:22981536
- Scn7a (sodium channel, voltage-gated, type VII, alpha): involved in, IMP PMID:11027237; IMP (part of sodium ion homeostasis) PMID:17408578
- Trpv3 (transient receptor potential cation channel, subfamily V, member 3): involved in, IBA
- Trpv4 (transient receptor potential cation channel, subfamily V, member 4): acts upstream of or within, IDA PMID:11025659; IMP PMID:12777254 | involved in, IDA PMID:12538589; IBA
- Wnk3 (WNK lysine deficient protein kinase 3): acts upstream of, ISO

Complexes and other annotated entities (1):
- NLRP3 inflammasome: involved in, NAS PMID:22981536
